Organism: Homo sapiens
Source: Enrichr library Rummagene kinases
Set type: gene sets mined from supplementary tables of open-access papers
Resource: https://rummagene.com/

Genes (43):
CPNE4, COMT, EFHD2, TESMIN, OPCML, ARL4A, LGR6, PIM1, AUTS2, TNRC6C, AOAH, HM13, SKI, SEPTIN9, CTTNBP2NL, ZDHHC8, CROCC, UBE2E2, NECTIN1, IGF2, LAMB3, MAPK14, SLC16A4, SLC45A3, NR1D2,
SH2B2, ZNF207, PPP6R3, GAL, FGGY, RHBDL3, WFIKKN2, KCNH8, LHFPL5, ZC3H11A, PITPNC1, EEPD1, TBC1D22B, EPHB2, ZC3H11B, SATB1, DERL2, MAPK13

Set: PMC7528462-12863 2020 920 MOESM6 ESM.xlsx-VEP FPD HS-Unnamed 23 MAP3K14
Study: PMC7528462
